Organism: Caenorhabditis elegans
Source: WormBase anatomy annotations

Genes expressed here (8):
- nhr-2 (Nuclear hormone receptor family member nhr-2): uncertain, WBPaper00002779
- pha-4 (Defective pharyngeal development protein 4): WBPaper00040986; WBPaper00003134
- elt-6 (Transcription factor elt-6): WBPaper00004833
- gsr-1 (Glutathione reductase, mitochondrial): WBPaper00049591
- sptf-3 (Specificity protein transcription factor 3): WBPaper00043906
- hnd-1 (Hand transcription factor 1): WBPaper00040986 | uncertain, WBPaper00006002
- med-1 (GATA-type domain-containing protein): WBPaper00004636
- egl-18 (Putative transcription factor egl-18): WBPaper00004833

Genes expressed here: WBPaper00040986 (22):
sea-1, F16B12.6, aptf-4, med-2, ref-1, isw-1, lin-13, ZK185.1, sdc-2, B0310.2, mml-1, lsy-27, egl-27, his-72, die-1, tbx-35, hlh-1, hsp-3, hmg-11, skr-8, sdz-28, attf-2

Structure: MSpaa
embryonic cell
Identifier: WBbt:0006598
Parent terms: is a embryonic cell
